Organism: Homo sapiens
Source: Enrichr library PFOCR Pathways 2023
Set type: genes read from a pathway figure of a published paper
Resource: https://pfocr.wikipathways.org/

Genes (14):
BAD BCL2 CDC37 EIF4E GDF15 GRB2 ILK MTOR NANOG PLP2 PPIA PTEN RHEB TSC2

Set: PMC6928143 F3
Study: PMC6928143
